Disease: autosomal recessive dyskeratosis congenita 6
Species: Danio rerio
Database: Alliance of Genome Resources disease annotations
Description: A dyskeratosis congenita that has material basis in an autosomal recessive mutation of the PARN gene on chromosome 16p13.12.
Identifier: DOID:0070024
Synonyms: DKCB6
Parent terms: is a Autosomal Recessive Dyskeratosis Congenita
Evidence codes: IEA electronic annotation

Associated genes (1):
- parn (poly(A)-specific ribonuclease (deadenylation nuclease)): implicated via orthology, IEA based on PARN (Hsa)
